Organism: Sus scrofa
Source: Gene Ontology annotations
Aspect: molecular function
Evidence codes: IBA biological aspect of ancestor; IEA electronic annotation; ISS sequence or structural similarity

Genes annotated directly (2):
- HPD: enables, IEA; IBA; ISS
- HPDL: enables, IEA

GO term: 4-hydroxyphenylpyruvate dioxygenase activity
Catalysis of the reaction: 4-hydroxyphenylpyruvate + O2 = homogentisate + CO2.
Identifier: GO:0003868
Parent terms: is a oxidoreductase activity, acting on single donors with incorporation of molecular oxygen, incorporation of two atoms of oxygen
